# BELIZATINIB

Organism: Homo sapiens
Source: Harmonizome dataset DGIdb Drug Targets 2026
Set type: drug
Association: protein-drug associations by data aggregation and curation
Measurement: association by data aggregation

Genes (10):
- MERTK (MER proto-oncogene, tyrosine kinase)
- ALK (ALK receptor tyrosine kinase)
- EML4 (EMAP like 4)
- IRAK1 (interleukin 1 receptor associated kinase 1)
- MAP4K2 (mitogen-activated protein kinase kinase kinase kinase 2)
- NTRK3 (neurotrophic receptor tyrosine kinase 3)
- LTK (leukocyte receptor tyrosine kinase)
- AXL (AXL receptor tyrosine kinase)
- LCK (LCK proto-oncogene, Src family tyrosine kinase)
- FLT3 (fms related receptor tyrosine kinase 3)

Link: https://dgidb.org/results?searchType=drug&searchTerms=BELIZATINIB
